Organism: Homo sapiens
Source: Enrichr library Rummagene signatures
Set type: gene sets mined from supplementary tables of open-access papers
Resource: https://rummagene.com/

Labelled up (132):
ACSL4, AKR1B10, AKR1B15, ANLN, APOBEC3B, APOBEC3D, APOBEC3F, APOBEC3G, APOBEC3H, ASPM, AURKA, BCAT1, BIRC5, BUB1B, CAP2, CCDC34, CCL20, CCNA2, CCNB1, CCNB2, CD109, CD24, CDC20, CDK1, CDKN2C,
CDKN3, CENPF, CENPK, CENPU, CENPW, CKAP2, COCH, COL15A1, COL1A1, COL1A2, COL4A1, COL4A2, COX7B2, CTHRC1, CXCL10, DLGAP5, DNAJC6, DTL, DTNA, ECT2, EDIL3, ENAH, EZH2, FGF13, FLVCR1,
GINS1, GMNN, GPC3, HELLS, HKDC1, HMMR, HSPB1, IFI27, IFI27L1, IFI27L2, IGF2BP3, IQGAP3, KIF20A, KIF4A, KIF4B, KNL1, KRT23, LGALS4, MAD2L1, MAP2, MCM6, MDK, MELK, NCAPG, NDC80,
NEK2, NQO1, NUF2, NUSAP1, PBK, PCLAF, PDZK1IP1, PEG10, PLCB1, PLVAP, PLXNC1, PODXL, PRC1, PRKAA2, PRR11, PTTG1, PTTG2, PTTG3P, RACGAP1, RAD51AP1, RBM24, REG3A, REG3G, RFX5, ROBO1,
RRM2, SACK1D, SFN, SGO2, SOX4, SOX9, SPINK1, SPP1, SQLE, SSX1, SSX2, SSX2B, SSX3, SSX4, SSX4B, SSX5, SSX6P, SSX7, SSX8P, SSX9P, STK39, STXBP6, SULT1C2, TOP2A, TRIM16,
TRIM16L, TTK, TYMS, UBE2T, UHRF1, ZIC2, ZWINT

Set: PMC9186757-aging-14-204093-s002.xlsx-GSE112790 UP-up-regulated Genes In GSE112790
Study: PMC9186757, GSE112790
